glycerol transmembrane transport
Aspergillus nidulans FGSC A4, Gene Ontology annotations

The directed movement of glycerol across a membrane. Glycerol is 1,2,3-propanetriol, a sweet, hygroscopic, viscous liquid, widely distributed in nature as a constituent of many lipids.

Identifier: GO:0015793
Parent terms: is a polyol transmembrane transport; is a carbohydrate transmembrane transport
Aspect: biological process
Evidence codes: IBA biological aspect of ancestor

Genes annotated directly: involved in, IBA (6):
- ANIA_00830 (uncharacterized protein)
- ANIA_02475 (putative sugar transporter mstB)
- ANIA_02822 (MIP/aquaporin family protein)
- ANIA_03915 (uncharacterized protein)
- ANIA_07618 (MIP/aquaporin family protein)
- mfsA (glucose-inactivated glycerol proton symporter STL1)
